GO term: T cell selection
Species: Sus scrofa
Database: Gene Ontology annotations
Description: The process in which T cells that express T cell receptors that are restricted by self MHC protein complexes and tolerant to self antigens are selected for further maturation.
Identifier: GO:0045058
Synonyms: T lymphocyte selection; T-cell selection; T-lymphocyte selection
Parent terms: is a immune system process; part of T cell differentiation
Child terms with annotated genes: beta selection (1); positive T cell selection (17); negative T cell selection (4); thymic T cell selection (7); extrathymic T cell selection (1)
Aspect: biological process
Evidence codes: IEA electronic annotation

Genes annotated directly (1):
- CD4 (CD4 molecule): involved in, IEA

Further genes annotated to more specific terms (22):
CD3D, MTOR, LY9, RHOA, SHH, BATF, LOC100513868, SPN, CD3E, IRF4, CD3G, CTSV, IL6R, GLI3, SLAMF6, STAT3, THEMIS, AIRE, IL6, JAG2, TOX, TBX21
